# abnormal urine calcium level

Organism: Mus musculus
Source: Mouse Genome Informatics, Mammalian Phenotype annotations of single-gene genotypes

any change in the amount of calcium in the urine

Genes whose perturbation gives this phenotype (2):
- Atp6v1b1 (ATPase, H+ transporting, lysosomal V1 subunit B1): Atp6v1b1<tm1Choo>/Atp6v1b1<tm1Choo> PMID:16174750
- Hnf1a (HNF1 homeobox A): Hnf1a<tm1Mya>/Hnf1a<tm1Mya> PMID:8598044; Hnf1a<tm2Mya>/Hnf1a<tm2Mya> PMID:8598044

Further genes annotated to more specific terms (29):
- Cldn16 (claudin 16)
- Mmut (methylmalonyl-Coenzyme A mutase)
- Slc4a4 (solute carrier family 4 (anion exchanger), member 4)
- Cldn4 (claudin 4)
- Gpr4 (G protein-coupled receptor 4)
- Cav1 (caveolin 1, caveolae protein)
- Umod (uromodulin)
- Akr1b1 (aldo-keto reductase family 1 member B)
- Cyp24a1 (cytochrome P450, family 24, subfamily a, polypeptide 1)
- Kctd1 (potassium channel tetramerisation domain containing 1)
- Slc4a11 (solute carrier family 4, sodium bicarbonate transporter-like, member 11)
- Slc4a1 (solute carrier family 4 (anion exchanger), member 1)
- Slc34a2 (solute carrier family 34 (sodium phosphate), member 2)
- Clcn5 (chloride channel, voltage-sensitive 5)
- Slc34a1 (solute carrier family 34 (sodium phosphate), member 1)
- Gprc6a (G protein-coupled receptor, family C, group 6, member A)
- Stk39 (serine/threonine kinase 39)
- Slc12a3 (solute carrier family 12, member 3)
- Cldn2 (claudin 2)
- Phex (phosphate regulating endopeptidase homolog, X-linked)
- Slc12a1 (solute carrier family 12, member 1)
- Slc34a3 (solute carrier family 34 (sodium phosphate), member 3)
- Tfap2b (transcription factor AP-2 beta)
- Casr (calcium-sensing receptor)
- Kcnj10 (potassium inwardly-rectifying channel, subfamily J, member 10)
- Vdr (vitamin D (1,25-dihydroxyvitamin D3) receptor)
- Gcm2 (glial cells missing homolog 2)
- Trpv5 (transient receptor potential cation channel, subfamily V, member 5)
- Slc26a1 (solute carrier family 26 (sulfate transporter), member 1)

Identifier: MP:0002985
Parent terms: is a abnormal urine homeostasis; is a abnormal calcium level
Child terms with annotated genes: decreased urine calcium level (10); increased urine calcium level (21)
